Organism: Homo sapiens
Source: miEAA, NPInter mature

microRNAs (26):
hsa-miR-1282, hsa-miR-1305, hsa-miR-142-3p, hsa-miR-15b-3p, hsa-miR-16-2-3p, hsa-miR-195-3p, hsa-miR-196b-3p, hsa-miR-197-3p, hsa-miR-3122, hsa-miR-3145-3p, hsa-miR-335-3p, hsa-miR-340-5p, hsa-miR-34a-3p, hsa-miR-34b-3p, hsa-miR-34c-5p, hsa-miR-376c-3p, hsa-miR-410-3p, hsa-miR-425-3p, hsa-miR-433-3p, hsa-miR-449a, hsa-miR-449b-3p, hsa-miR-466, hsa-miR-5590-3p, hsa-miR-579-3p, hsa-miR-664a-3p,
hsa-miR-889-3p

microRNA set: LACTB2
